Organism: Homo sapiens
Source: Alliance of Genome Resources disease annotations
Evidence codes: IAGP association of genotype and phenotype; IEA electronic annotation

Associated genes (1):
- MYO6 (myosin VI): implicated via orthology, IEA based on Myo6 (Mmu) | implicated, IAGP

Disease: autosomal dominant nonsyndromic deafness 22
An autosomal dominant nonsyndromic deafness that is characterized by postlingual onset with high frequency progressive hearing loss and has material basis in mutation in the MYO6 gene on chromosome 6q14.
Identifier: DOID:0110552
Synonyms: autosomal dominant deafness 22; AUTOSOMAL DOMINANT NONSYNDROMIC HEARING LOSS 22; deafness, autosomal dominant nonsyndromic sensorineural 22; DFNA 22; DFNA22
Parent terms: is a autosomal dominant nonsyndromic deafness; is a familial hypertrophic cardiomyopathy
